# adult dorsal vessel

Organism: Drosophila melanogaster
Source: Alliance of Genome Resources curated wild-type expression
Further genes annotated only to more specific terms: 1231

Dorsal vessel of the adult. It extends from the sixth abdominal segment to the dorsal anterior region of the brain (Curtis et al., 1999). The anterior portion, which is devoid of ostia, is the aorta, while the posterior (caudal) region, which has ostia, forms the heart proper.

Genes expressed here (9):
- Act57B (Actin 57B): (adult stage, RNA in situ) PMID:21237266
- Act87E (Actin 87E): (adult stage, RNA in situ) PMID:21237266
- tin (tinman): (pharate adult stage P15(i), in situ reporter) PMID:16432241; (pharate adult stage P13, in situ reporter) PMID:16432241; 15 more
- unc-45 (uncoordinated 45): (adult stage, immunohistochemistry) PMID:21285246
- Lkr (Leucokinin receptor): (adult stage, in situ reporter) PMID:30457986
- Btk (Bruton tyrosine kinase): (adult stage, RNA in situ) PMID:2129225
- sqh (spaghetti squash): (adult stage, in situ reporter) PMID:19826399
- Hand (hand): (pharate adult stage P15(i), in situ reporter) PMID:20798602; (pharate adult stage P11(i), in situ reporter) PMID:20798602; 16 more
- how (held out wings): (P-stage, in situ reporter) PMID:16284119

Identifier: FBbt:00003152
Parent terms: is a dorsal vessel; part of adult circulatory system
Child terms with annotated genes: adult aorta (3); adult heart (1223); adult pericardial cell (15); adult ostium (4); adult cardial cell (1); adult intracardial valve (1)
